Gene set: eye morphogenesis (GO:0048592)
Species: Drosophila melanogaster
Database: FlyEnrichr library GO Biological Process GeneRIF Predicted zscore
Set type: genes predicted for the term from their co-expression with genes already linked to it

Genes (27):
- aop (anterior open)
- arm (armadillo)
- babo (baboon)
- chic (chickadee)
- CycY (Cyclin Y)
- Dark (Death-associated APAF1-related killer)
- Deaf1 (Deformed epidermal autoregulatory factor-1)
- drk (downstream of receptor kinase)
- ena (enabled)
- Ge-1 (Ge-1)
- inc (insomniac)
- Iswi (Imitation SWI)
- kuz (kuzbanian)
- Lam (Lamin)
- Notum (notum)
- Pabp2 (Pabp2)
- Pp1-87B (Protein phosphatase 1 at 87B)
- Prosap (prosap)
- robo1 (roundabout 1)
- sd (scalloped)
- spi (spitz)
- sqd (squid)
- Src42A (Src oncogene at 42A)
- tara (taranis)
- tsh (teashirt)
- Vang (Van Gogh)
- Wnt5 (Wnt oncogene analog 5)
